# COL5A3

Organism: Homo sapiens
Source: miEAA, NPInter mature

microRNAs (14):
hsa-miR-1260a hsa-miR-513a-3p hsa-miR-342-3p hsa-miR-1260b hsa-miR-501-3p hsa-miR-105-3p hsa-miR-532-3p hsa-miR-4283 hsa-miR-29c-3p hsa-miR-29b-2-5p hsa-miR-3065-3p hsa-miR-224-3p hsa-miR-29a-3p hsa-miR-502-3p
